activation of meiosis
Homo sapiens, Gene Ontology annotations

Any process that starts the inactive process of meiosis.

Identifier: GO:0090427
Parent terms: is a positive regulation of meiotic nuclear division
Child terms with annotated genes: activation of meiosis involved in egg activation (2)
Aspect: biological process
Evidence codes: IBA biological aspect of ancestor; ISS sequence or structural similarity

Genes annotated directly (2):
- STRA8 (stimulated by retinoic acid 8): involved in, ISS; IBA
- MEIOSIN (meiosis initiator): involved in, ISS

Further genes annotated to more specific terms (2):
- NPR2 (natriuretic peptide receptor 2)
- PLCB1 (phospholipase C beta 1)
